Organism: Rattus norvegicus
Source: miEAA, miRWalk GO mature

microRNAs (2):
- rno-miR-127-3p
- rno-miR-494-3p

microRNA set: GO0007266 rho protein signal transduction
